Organism: Homo sapiens
Source: Enrichr library lncHUB lncRNA Co-Expression
Set type: genes whose expression correlates most with the named gene across public RNA-seq samples
Resource: https://amp.pharm.mssm.edu/lnchub/

Genes (100):
- ACP5 (acid phosphatase 5, tartrate resistant)
- ADAM12 (ADAM metallopeptidase domain 12)
- ADAMTS12 (ADAM metallopeptidase with thrombospondin type 1 motif 12)
- ADAMTS14 (ADAM metallopeptidase with thrombospondin type 1 motif 14)
- ADAMTS2 (ADAM metallopeptidase with thrombospondin type 1 motif 2)
- ADGRA2 (adhesion G protein-coupled receptor A2)
- ANTXR1 (ANTXR cell adhesion molecule 1)
- ASPN (asporin)
- BGN (biglycan)
- C1QTNF6 (C1q and TNF related 6)
- C1QTNF7 (C1q and TNF related 7)
- CALHM2 (calcium homeostasis modulator family member 2)
- CALHM5 (calcium homeostasis modulator family member 5)
- CCN4 (cellular communication network factor 4)
- CD248 (CD248 molecule)
- CDH11 (cadherin 11)
- CERCAM (cerebral endothelial cell adhesion molecule)
- CILP2 (cartilage intermediate layer protein 2)
- CLMP (CXADR like cell adhesion molecule)
- CMTM3 (CKLF like MARVEL transmembrane domain containing 3)
- COL12A1 (collagen type XII alpha 1 chain)
- COL16A1 (collagen type XVI alpha 1 chain)
- COL1A1 (collagen type I alpha 1 chain)
- COL1A2 (collagen type I alpha 2 chain)
- COL3A1 (collagen type III alpha 1 chain)
- COL5A1 (collagen type V alpha 1 chain)
- COL5A2 (collagen type V alpha 2 chain)
- COL5A3 (collagen type V alpha 3 chain)
- COL6A1 (collagen type VI alpha 1 chain)
- COL6A2 (collagen type VI alpha 2 chain)
- COL6A3 (collagen type VI alpha 3 chain)
- COLEC12 (collectin subfamily member 12)
- COPZ2 (coat protein complex I subunit zeta 2)
- CPXM1 (carboxypeptidase X, M14 family member 1)
- CTHRC1 (collagen triple helix repeat containing 1)
- DACT1 (dishevelled binding antagonist of beta catenin 1)
- DCN (decorin)
- EDNRA (endothelin receptor type A)
- EFEMP2 (EGF-like fibulin extracellular matrix protein 2)
- EMILIN1 (elastin microfibril interfacer 1)
- FAP (fibroblast activation protein alpha)
- FBN1 (fibrillin 1)
- FKBP7 (FKBP prolyl isomerase 7)
- FLRT2 (fibronectin leucine rich transmembrane protein 2)
- GLT8D2 (glycosyltransferase 8 domain containing 2)
- GPX8 (glutathione peroxidase 8 (putative))
- GXYLT2 (glucoside xylosyltransferase 2)
- HSPA12B (heat shock protein family A (Hsp70) member 12B)
- ISLR (immunoglobulin superfamily containing leucine rich repeat)
- ITGA11 (integrin subunit alpha 11)
- ITGB5 (integrin subunit beta 5)
- ITGBL1 (integrin subunit beta like 1)
- JDP2 (Jun dimerization protein 2)
- LAMA2 (laminin subunit alpha 2)
- LGALS1 (galectin 1)
- LMCD1 (LIM and cysteine rich domains 1)
- LOXL1 (lysyl oxidase like 1)
- LOXL2 (lysyl oxidase like 2)
- LRRC15 (leucine rich repeat containing 15)
- LRRC17 (leucine rich repeat containing 17)
- LUM (lumican)
- MAFB (MAF bZIP transcription factor B)
- MARVELD1 (MARVEL domain containing 1)
- MMP14 (matrix metallopeptidase 14)
- MMP2 (matrix metallopeptidase 2)
- MMP23B (matrix metallopeptidase 23B)
- MMP9 (matrix metallopeptidase 9)
- MRC2 (mannose receptor C-type 2)
- MXRA5 (matrix remodeling associated 5)
- MXRA8 (matrix remodeling associated 8)
- NID2 (nidogen 2)
- OLFML1 (olfactomedin like 1)
- OLFML2B (olfactomedin like 2B)
- OLFML3 (olfactomedin like 3)
- OMD (osteomodulin)
- P3H1 (prolyl 3-hydroxylase 1)
- P3H3 (prolyl 3-hydroxylase 3)
- P4HA3 (prolyl 4-hydroxylase subunit alpha 3)
- PCDH18 (protocadherin 18)
- PCOLCE (procollagen C-endopeptidase enhancer)
- PDGFRB (platelet derived growth factor receptor beta)
- PLXDC1 (plexin domain containing 1)
- PODN (podocan)
- POSTN (periostin)
- PPEF1 (protein phosphatase with EF-hand domain 1)
- PRRX1 (paired related homeobox 1)
- PXDN (peroxidasin)
- RCN3 (reticulocalbin 3)
- RECK (reversion inducing cysteine rich protein with kazal motifs)
- SCARF2 (scavenger receptor class F member 2)
- SERPINH1 (serpin family H member 1)
- SH3PXD2B (SH3 and PX domains 2B)
- SPARC (secreted protein acidic and cysteine rich)
- SRPX2 (sushi repeat containing protein X-linked 2)
- TGFB3 (transforming growth factor beta 3)
- THBS2 (thrombospondin 2)
- THY1 (Thy-1 cell surface antigen)
- TIMP2 (TIMP metallopeptidase inhibitor 2)
- TMEM119 (transmembrane protein 119)
- UBTD2 (ubiquitin domain containing 2)

Gene set: LINC02126
